# GTP diphosphokinase activity

Organism: Arabidopsis thaliana
Source: Gene Ontology annotations
Aspect: molecular function
Evidence codes: IEA electronic annotation; IGI genetic interaction; IMP mutant phenotype

Catalysis of the reaction: ATP + GTP = AMP + guanosine 3'-diphosphate 5'-triphosphate.

Genes annotated directly (4):
- CRSH (Ca2+-activated RelA/spot-like protein): enables, IEA
- RSH1 (RELA/SPOT homolog 1): enables, IEA
- RSH2: enables, IEA
- RSH3: enables, IGI with RSH2, CRSH, RSH1 PMID:26908759; IMP PMID:26908759; IEA

Identifier: GO:0008728
Synonyms: GTP pyrophosphokinase activity
Parent terms: is a diphosphotransferase activity
